Organism: Homo sapiens
Source: DSigDB
Evidence: approved drug, PubChem bioassay activity

Targets (1):
- HMGCR (3-hydroxy-3-methylglutaryl-CoA reductase)

Compound: Rosuvastatin calcium
